HEPATIC STELLATE CELL
Homo sapiens, Enrichr library ARCHS4 Tissues

Set type: genes most highly and specifically expressed in a cell line or tissue across uniformly processed public RNA-seq samples
Resource: http://amp.pharm.mssm.edu/archs4

Genes (2312):
EIF2S2P3, ATP5PBP5, RGMB, KLF4, CSF1, MATN1, POC1A, CCNB1IP1P1, PROSER2, TLCD1, PPP1R9B, PDE10A, IPPK, DHH, S100A5, ME3, NTAN1P2, FANCE, ZNF887P, PITRM1, TFAP2E, NLRP10, ZNF35, IPO7P2, HSPA8P15,
ZNF239, CDC42EP1, DUSP5, ANO7, MSMP, PLOD1, COL16A1, BIVM-ERCC5, RPS10-NUDT3, PMAIP1, RAB43P1, PRR5L, ZNF416, OR10A3, EMILIN1, GSDME, RBMS2, GKN1, AMH, AWAT2, MTCL3, HNRNPA1P49, KLHL11, SCN5A, PLS3,
DAP, FOXC2, RIPOR1, ZNF285BP, SRRM5, SNX7, KRT80, RFPL4A, IER3, NLRP14, FADD, WDR5, RCN1, LIF, SYPL2, PLAT, GMEB2, STX5, FOXD4L4, THBD, DLK2, SLC38A12, GCSHP5, GRB10, WDR1,
ALKBH8, DUXAP8, KLF16, SERPINB7, ST3GAL4, BCAR1, ARHGAP20, DRD5P2, TMEM185B, LHX4, KLHL29, KRT8P33, DHX37, ZNF787, H1-9P, SPIRE1, P2RY4, TUBA1C, CICP14, POP1, SMAD3, RHEBP2, GCN1, SLC25A1P5, TXNDC5,
OR2L5, PLXNB3, CNTNAP3P2, KRT7, LARP1P1, PMS2P10, RIBC2, STEAP1, PHB1P4, SLC2A3P1, HOXB8, DNAH5, THEM6, GRIN2D, SGMS2, NPAS1, ZBTB49, PIEZO1, ADAMTS3, MEDAG, FZD8, PABPC4L, GLRB, PEA15, CCDC15,
RAI14, TULP3, LUZP1, PHACTR2P1, DYNC1H1, ACTRT3, IL12A, ZSCAN23, QSOX2, MECOM, GABRB1, WBP1LP2, PCDHGB3, CDC42BPB, CTU2, RUNX2, MRGBP, EXT2, COL4A4, DEPDC1, NCAPG, MFSD1P1, PCDHGA9, MYO1D, PUSL1,
DKK1, SLC38A2, RPP25, CYCSP24, OR7E102P, PRC1, TOB2P1, PHB1P6, NPR2, SPRED2, DSG2, CLDN14, GSTT2, COPRS, HYAL2, BHLHE41, ZBTB47, MTHFD1L, ARHGAP40, IRAK1, PITX3, SLC35A2, RNF39, CDCP1, BOP1,
KRT18P1, TGM1, PAGE5, AMOTL2, CLPB, CLCA3P, SMCO2, SYS1-DBNDD2, PTP4A1P1, SCARA3, TYRP1, CHAC1, AP1S1, EMP3, RND3, NKX2-8, SH3BP5L, CD276, ANKRD50, KTI12, ROBO4, PLAGL2, HMGA1P5, UAP1L1, NCLN,
DCLRE1B, PLAC8L1, GPSM1, MAGEB2, TOMM20L, HAND1, SH3PXD2A, ANKRD53, KCTD11, SLC10A7, PARP4P1, TLR4, CSGALNACT2, PPP1R14BP3, ZBTB39, CYP27B1, RPSAP70, PEAR1, PSMD4P1, BFSP1, PLOD2, CEP170P1, TPST1, PPP1R3D, MYO1C,
PCDHGA4, NECTIN1, DHFRP1, HOXA4, STC1, ADGRG6, PTX3, UBE2SP2, OR7E22P, SLFN12, ELOCP19, ZNF324B, KIF20A, CCDC190, CRYBG3, TATDN2P2, CCDC68, E2F3, ZNRF2P2, RXFP1, KRR1P1, ALX3, DOLPP1, PCDHGB4, BMS1P10,
ZMYND19, ABCC4, CCNO, TMX2P1, PFN1P2, TRIB3, PLP2, RBM24, CMTM1, SNX18P8, WNT7B, TCEA1P4, ZNF469, ARFGAP1, PARP3, UCN2, CFAP45, BDNF, GIPC1, ADAM15, CAVIN3, MAFK, ITPKA, COLEC10, ASNS,
GCNT7, ENTPD7, SH2D4A, AMMECR1, RAB11FIP1P1, FGF20, PTGS1, SOST, ZNF77, ITPRIP, F8A3, PEX5, ZNF185, MRPS31P4, ADO, DDI2, EFL1, NHLRC4, TMEM187, CDCA4, C1QTNF9B, RUMY4, UBE2FP3, ARID3C, MFAP2,
SLC9A8, SKA3, BHLHA15, MRM1, CLGN, RTL8B, TFPI2, TOR4A, BRPF3, FSCN2, GZF1, CICP16, INAFM1, RAD54L, MYBL2, JRKL, ELK1, HOXB3, FKBP10, LIMS2, ZNF205, RTEL1-TNFRSF6B, SH2B3, HSPD1P11, GCNT1P3,
PXDC1, ROBO3, MICOS10-NBL1, RGS20, GATA6, UBALD1, MELK, HYAL3, QRFP, UBTD1, MAP6D1, GPAA1P1, P3H3, IFNA20P, DLGAP4, B4GALT6, PDSS1, BAG2, PLPP4, COX6CP13, SH2D5, GOLGA6L5P, MORF4L1P1, SBK3, HMSD,
FNDC10, CORO7-PAM16, TAS2R6P, GPR153, FAM50A, COL13A1, PRPF19, DDX31, CHAC2, COL6A2, SIX5, MFAP4, KAZALD1, SCAF1, GPR176, SPX, SNAPC2, PPM1AP1, NRG1, RPS27P16, TRIP10, MON1A, B3GNT9, LRRC73, SH3RF1,
NFKBIL1, EHD2, MAP3K6, DPF3, NT5C1B, TFDP1, FAM43A, PC, VEPH1, NUTF2P2, GPX8, SDC1, ZXDA, EXTL1, CFAP184, KRABD1, GPRC5D, IPO4, OVOL3, POLR3G, CHRNA10, ZNF501, ADAM21P1, AQP7P1, C1QTNF3-AMACR,
ETV5, QSOX1, MT1E, NKX6-1, LYG1, LHB, GBF1, PHC2, PHLDA1, AFAP1, NUDT13, FKBPL, TLR6, TCAF1P1, SUGCT, RHEBL1, BUB1B, GOLGA8K, SLC25A43, IFNA1, TRIM61, LTB4R2, CYP51A1P2, PSPHP1, AKT1S1,
ASAP3, SLC27A4, G6PD, VSTM2L, RTN2, RAP1BP1, PCDHGC5, CEL, RRBP1, NRBF2P5, DDX11L2, JPH2, SRGAP2D, HTR7, CDSN, TOX2, PLEKHA4, CCDC86, SCARF2, MANF, ARHGEF17, PARS2, COL6A1, GDF15, MAGEA2,
ODAD2P1, DUSP5P1, NFE2L3, EVA1A, MRPS15P1, IGF2BP2, BEND3P1, ZFYVE1, TEAD1, IBSP, RAB34, TAS2R31, SOX17, ATP10D, SMTN, HOXB6, SERPINB2, NTF3, PKMP5, E2F8, PDIA5, CYP26B1, PDGFRL, RPSAP52, EFEMP2,
EMP1, ZSWIM3, NET1, SMPD1, MSNP1, FOSL1, OR4F21, CSAG1, FBXO39, DTL, POGLUT2, TGFBR3L, HLX, PCDHB10, MYRF, EPS8L1, TRIM6-TRIM34, ICAM5, PPIC, SOD3, STX1A, HMCN1, GOLGA8O, GAS6, ECM1,
EPDR1, CENPP, CBARP, RPL31P20, PANX1, SH3GL1P3, FOXD1, RBAK-RBAKDN, COL17A1, RFTN1, CHIC2, MFGE8, TIMP3, MID2, HHIPL2, NAB2, PRSS51, HSPB8, HRNR, SHB, CLTCL1, EXO1, CEP170B, EIF4A1P7, PGAM4,
H2BC19P, KLHL17, IFFO2, SPHK1, WFDC10B, OSGIN1, MARCHF4, SLC9A1, PTMS, SIRT4, ALCAM, ITGBL1, LIMS4, SLX9, PKDREJ, OCLM, MCIDAS, TUBBP1, LSM12P1, SH3GL1P2, NUDT4P2, CLDN1, PCDHGB2, FAM131C, SLC39A14,
MSANTD3, ACP4, LRRC8E, RGP1, ITGB1P1, ARHGEF2, PPIAP22, AMIGO2, ANKRD33B, GOLGA8H, ACTN4P1, ZBTB9, GUCA1B, VAX2, HMGA2, PRKG1, FGF1, ME1, ACO1, F2RL1, SESN2, PVR, TGM2, PCDHB6, APOBEC3B,
EDNRA, PCSK9, ASB9P1, ZFP28, NEURL4, VEGFC, SPRY2, HNRNPCP1, NPY4R, DHX8, ACTN4, GATA4, WRAP53, FBRS, UTP14A, LRRC37A6P, CBX8, GJA3, NNMT, PGM2, ERRFI1, PYCR1, SEMA7A, SERPINE1, PKMP4,
TREX2, SPOCK1, BORCS8-MEF2B, MTCL1, ITGA2, CTF1, GSX2, CAV2, ACTL10, ZNF572, FBXL14, UBE2Q2P16, KCTD14, HSPB1P1, ANTXR1, HNRNPA1P59, ZNF446, ULBP3, MATN3, PSAT1, MTSS2, TMEM244, HOXA2, NFIX, RASA3,
CNOT3, YRDC, TVP23C-CDRT4, MARCKSL1P1, UBE2SP1, KRT19, BMP2K, ATN1, CEP72, PGBD1, GORAB, LRP11, KRT8P11, IKBIP, IRS1, TNC, COL12A1, FOXL1, CCIN, HCG9P5, NAP1L4P1, MTCO2P30, NACC2, ITGB1, EXT1,
C11orf16, MMP10, FBXL13, ZNF768, GALR2, UBE2FP1, NPPB, HSD3BP5, MKI67, SNX25P1, NAT14, PCOLCE2, BMP2, MYLK2, NKX2-5, TGFB2, IGFBPL1, NOL6, SRM, SERPINH1, NXPH4, MMP17, COL1A1, ZNF137P, ZBTB34,
TRL-AAG2-3, FCRLB, HSFX1, DOLK, PRSS23, NUTM2A, ABHD16B, PADI1, LETM1P2, SLC20A1, CDR2L, SLC7A1, ABTB2, HMGA1P3, MYO1H, GPAT3, HOXB5, VSIG2, ATE1OSP, TTLL11, TMEM214, LDLR, VANGL1, GNA12, MB21D2,
JADE3, NUS1P1, DDX18P1, RAET1L, CLCF1, ABHD17C, GARIN1B, BBC3, THBS1, FAM86HP, EPHA5, PPP1R3C, SEC24A, MAMSTR, PCDHGA11, TIGD2, PDGFC, TSSK4, KDM4D, FRMD5, URB2, YY2, SPANXB1, PRDM11, DOCK1,
NUDT4B, BORCS6, CCND1, SYDE1, SH3PXD2B, MYL9, SHISA4, CALHM3, CSNK2A3, ALDH18A1, VSIG10L, ZNF784, RHOJ, CHST3, GNRHR2P1, BMP1, CORO2B, DCLK2, NRM, SPATA24, ANTXR2, ZNF777, NME1-NME2, MICOS10P3, DAG1,
VPS37D, BUB1, CASTOR1, CFB, RAVER1, HASPIN, PDPK2P, SPATA25, SPMAP2L, RCN3, SKI, F8A1, S100A16, SLC22A13, PKD1P1, GOLGA8Q, BRSK1, FGFRL1, MRPS2, RAB23, ITGA5, RHOD, GIP, NACC1, PTENP1,
CCDC85A, PIGCP1, VCL, BCL2L12, GEMIN5, EPS8L2, GTF3AP2, RAET1G, F12, PCGF2, LRRC15, ZNF355P, KISS1, HOXB4, BMAL2, MGAT4B, DEPDC7, H1-0, SMG6, FBXL19, TRIP6, DUXAP9, DVL1, PRPS1P2, CALB2,
STBD1, PLA2G4A, EVI5L, MPRIPP1, SLC25A24, ZBTB45, GNB3, ABL1, FTSJ1, ADGRF5P1, SMIM13, RIN1, SNX19P2, PAX9, CXCL3, TNIP2, DIAPH3, ARL14EPL, SMOX, PGF, CXCL8, XAGE1A, ANKHD1-EIF4EBP3, GOLGA2P7, KHDC1L,
INF2, WDCP, TMEM86B, CANT1, H2BC18, DUX4L50, HIC1, CD274, FAM167B, BAK1, ADAT3, FCF1P2, CCNE1, PIAS3, UBQLN4P1, ZNF629, KIF2C, GNL3LP1, MUC5AC, FSCN1, GAL3ST2, RRAS2, TMEM81, FSTL1, MTX1LP,
RNF133, TSPAN17, DSCC1, TMPRSS9, H2BC12, ABHD5, FOXD4L5, H2AB1, WNT5B, PRDM6, MTATP6P16, LRRFIP1P1, MLNR, PES1, LYPD6, PRDM8, CXCL1, RRAS, HPS6, PSKH1, SEC24D, MAST2, PTGER1, DHCR7, DNAJC5,
DZIP1L, ZNF503, FST, BTBD18, CSPG4, CASKIN2, PYY2, AK3P5, ACVR1, SERPIND1, PRX, SNX18P9, SEMA3F, CHSY1, RPL7P22, RPS17P13, RARG, ARMC7, SMURF1, ZNF354C, XIRP2, PROB1, ST3GAL1P1, HMGN1P18, PPP1R26,
ST6GALNAC4, WDR53, LOXL2, SLC39A13, PSORS1C1, ARAP3, IL1A, CRIM1, NRL, NSDHL, ZNF579, IFNE, PLA2G12AP1, RNGTTP1, CXCL2, VAC14, TEAD2, AOC2, SIPA1L3, OR52T1P, TESK1, OXCT2, ARHGDIA, ETS1, CARM1,
NAGS, ARHGAP42P2, FAM180A, CDC42EP4, TNFRSF12A, POLR3B, KRT18P28, RAD21L1, SAMD10, ZNF304, TUBB6, SNRPGP15, CHST14, LRP5, FAM90A26, MYOF, TNFSF9, PIP5K1C, SBSN, MT1JP, TMEM92, RTL3, RPS12P31, ZNF222, TMEM87B,
MAMLD1, SLC45A1, TEX261, PHB1P12, PTHLH, HMGXB3, MSN, AKR1B1P1, AHNAK2, ZNF319, TEK, PELO, ALKAL1, SPIN2A, DNASE1L2, RNF148, SKOR1, NKX3-2, ETV4, DNMT3B, RHOQP1, INCENP, FDX1P1, MYC, TSSK6,
KBTBD11-OT1, SETD1A, CYCSP45, RAB9B, DDTP1, ALG10, WIZ, ZNF155, ITGA3, CLIC4, CEP55, DBH, FYCO1, SNX12, CD151, WFDC3, ANLN, FOXF2, IKBKE, TRMT61A, LOXL4, PAPPA2, DDIT4L, OR7E7P, SHC3,
ZNF132, TSPAN9, B4GALNT1, HSPG2, CYTH3, ADAMTS12, PLCB3, H3-7, MAMDC2, NCAPH, MARK3P3, PRR22, FAM186B, SRXN1, NBEAP3, ZNF699, PRDX2P3, CCN1, GCOM1, SNAI2, TSLIG3A, FEZF1, ULBP1, LRIG3, ANKRD61,
ANXA10, ZKSCAN8P1, ANXA2P1, ZNF512B, TCEA1P2, MATN4, CCL26, SLC22A15, CDYL2, KIFC1, FAM91A3P, GEMIN4, PRDM4, TSPAN4, ALDH1L2, ERFE, PANX2, ZNF804A, PTP4A2P1, CCNP, ARL2-SNX15, MCTS2, ALG1L9P, PRSS3, NUTM2D,
PCNX3, SPOCD1, NEK7, CAPN2, GSTT2B, FLNC, IGKV1OR-2, CTAGE7P, PLAC1, ZKSCAN2, ARHGEF34P, VASN, CATSPER1, ZNF367, ITGAV, SOCS5P4, MFAP3L, ZDHHC5, RELA, KIF24, SH3RF2, CABLES2, POPDC3, NCEH1, PCDHGA7,
MMP2, IL13RA2, KIF17, GFPT2, CDC37P1, GNPNAT1, OR6L2P, PPP1R14B, CD9, PERM1, RAD54B, MFAP3, GPR17, ZDHHC16, TNFRSF11B, AMER1, CCDC87, RAET1K, PFN1P8, CST1, SPDEF, FZD1, ESAM, EHBP1L1, EPGN,
TEKT4P2, FERMT2, KRT8P46, RITA1, CAMK2N2, SPSB1, RPL7AP28, SUV39H1, OTUB2, COL4A1, ZNF311, RPL7L1P11, OSR1, SLC1A5, LRRC46, PEX11G, CLPTM1, CDC25A, RECQL4, RUNX1, ZNF436, NHSL3, CPA4, AHNAK, CRAT,
BDKRB1, ZBED8, RCN1P2, TGFB1, GYS1, WTAPP1, FAM27B, B3GALT6, UBE2F-SCLY, PSORS1C2, NT5DC2, ZNF878, RUMY3, FAT1, YKT6, KCNIP3, GPR39, OCRL, GJB2, EGFR, KRT8P39, CCNE2, PORCN, FDX2, POC1B-GALNT4,
UBASH3B, RAPGEF3, LRRC59, PLEKHG5, FUBP3, HORMAD2, ETNK2, TSSK3, ADAMTS1, RPL23AP81, TAS2R15P, DPY19L2P3, TMPPE, KRT85, OSMR, LRFN4, TAS2R19, ACSM4, THSD4, ACTBL2, INPP1, ZC3H12C, ASS1P12, BARX1, THSD1,
ULBP2, DFFBP1, RAB40AL, GPR156, SLC36A1, CCDC71, SIX4, RPL7P17, FBXW8, PPAN-P2RY11, AGGF1P2, SCFD2, NUTM2B, LYPD1, FAM86B2, PCK2, LACC1, SNAI1, TXNDC2, DCBLD2, RAP1AP, MNMIP1, FAM114A1, TRIO, MYCT1,
ZBTB5, ZFAND3, RTEL1, MAGEC1, PLK4, MARVELD1, DRGX, BOK, HOXB7, HSPA12A, LRRC8C, CDK2, CDH24, HTR1B, FAM86MP, BMS1P22, CHMP4B, KCTD5, GBE1, LAYN, HRCT1, TLCD3A, PRSS35, SH3RF3, BBS12,
SIX1, MINPP1, RETSAT, CHST11, PTPN21, HSPA8P4, PRRT1, STEAP3, RAPH1, PCED1CP, ABCG4, TEAD3, SSR4P1, MED28P1, KIF4A, ATP10A, PCDHGB9P, PACSIN3, NOTCH2, COL5A1, FRS3, PBK, SHMT2, FZD6, ASF1B,
KRT18, HIVEP2, ATRIP, ARHGAP42, NRP1, ADAMTS15, FER1L6, PATL1, LAMA3, AURKA, ZFYVE9, ZNF668, TMEM184B, RELL1, USP35, TBC1D2, STAC, SPAG4, GDF5, ITGB3, MEX3B, NXPH3, DCAF15, EVC2, HBEGF,
CNIH3, NR1D1, CRACD, HOXD4, TWSG1, BAG3, KCNU1, SCN9A, SRC, MARS2, HSPE1P28, SLC7A2, LRRC17, ZNF488, TUBA3D, ASCL3, PTPRR, TUBBP10, RAI1, RNF103-CHMP3, SPIN4, KRT8P14, ADM2, PPRC1, MYEOV,
PODXL, DUX4L51, BNIP3P4, NANOGNBP3, TRIM6, CRYZP1, PEDS1-UBE2V1, TUSC1, GOLGA6A, SBNO2, BAMBI, PYGB, GBA1LP, IL31RA, ZDHHC1, ZFP41, DNAAF3, EDIL3, ATG4A, SLC17A9, F2R, SFXN3, FAT4, KCNK2, ECE1,
NIFKP9, ISY1-RAB43, AMOTL1, BCORL1, ZNF628, UST, CCDC116, PHLDA2, KIF7, U2AF2, LMLN, ZNF202, LCA5, TCF19, KDELR3, PLAU, KRT18P10, COL4A2, TRPV4, ALKBH1, TMEM89, COL7A1, GEM, SRPX, RASSF8,
BCL2L1, CDCA8, INPPL1, UFSP1, GAPDHP46, PIWIL4, SUSD5, KRT87P, SHOX2, MYH15, GLIS2, RPSAP72, FOXD4, CDC6, YAP1, MORF4, INSYN2B, HSD17B1P1, BTN2A3P, TNFSF4, ASB7, CNTF, REXO1, BNC1, SUFU,
TMEM54, COLGALT2, PLEK2, HIPK4, LARP6, BEND7, ZBED6, FAM3C2P, CCRL2, CUZD1, KHSRPP1, OR2AG2, CPNE7, AKR1E2, FOXC1, RPL23AP64, IGFBP6, TTC12, LOXL1, ZNF214, FZD2, HMGN2P5, CHRNA1, KRTAP2-3, DRC4,
CHST10, GJC2, ACOT1, ZNF473, GPR3, GMPR, LAMC1, PDLIM7, CNOT6LP1, SSC5D, TAF7L, RPSAP14, DBNDD2, MYOZ2, ZNF112, SLC43A1, IL9RP4, ZSCAN12P1, NLGN2, IFNA13, TBX20, CTBP2P8, RGS4, ARSI, CDC20,
SLC2A1, RRAD, TAF5, ANKRD1, PARD3B, ZNF646, BCAR3, ZBTB22, SIRT6, GAPDHP14, GNG12, TNFAIP1, KRT18P19, ZNF57, PFN1P6, XK, SLC67A1-AS, ADAM12, TPBG, CBX2, HMGA1P1, SHBG, RPA4, CACNA2D4, C1GALT1C1L,
RGS9BP, ZNF703, NRSN2, B4GALT2, TP53TG5, ZBTB45P2, POLE2, IFNWP2, MYH16, RACGAP1, MT2A, PPIAP3, ENPP7P10, PCDHGB1, OR7M1P, ADORA2B, PLK2, SACS, MINAR1, TNFRSF19, IKBKGP1, TBC1D22B, NAGLU, SMG8, AHR,
HSF2BP, SIX2, SRF, FJX1, HOXD3, TTK, KLHL25, ELK3, CDCA5, TP53I3, NID2, TDRD7, CDKN1A, PLAUR, PTPRM, SH3BP4, RPL23AP67, SERPINH1P1, SDAD1P1, BMP6, OSBPL5, PLXNA1, CST2, ST6GALNAC5, CMKLR2,
MED26, CPED1, CNOT12, LAMB3, HOXD1, SYNJ2, PHB1P13, OAF, SLC6A9, RAB3IL1, OR2L8, LAMA5, MSL3B, KCNV2, NDOR1, CKLF-CMTM1, OR2L9P, H2BC20P, MARK2P9, BCL9L, ZDHHC9, H4C10P, KCNJ8, FAM27E3, PKMYT1,
SPSB2, KLC2, TRPC3, TCP11L1, HAND2, SERPINE2, FERMT1, CSPG4P11, MEIS3P2, TICAM1, KRT18P63, HSPB6, MRC2, PPP1R15A, SLC16A13, SLCO1B3, ADAM21, NIBAN2, CCDC188, FKBP6, AVEN, INO80B-WBP1, ARTN, SACK1G, ADM5,
PCDHGB5, NTSR1, CST4, PTCHD3P1, BTF3L4P2, ELOVL1, IQSEC2, HNRNPA1P16, TAFA3, CPA6, CLDN20, CNTNAP1, TICRR, TMX2-CTNND1, ATP6V0A4, SSH3, DOHH, ZBTB45P1, MBL1P, CCN2, RNF169, PRRG1, CENPA, INKA1, WDR88,
PDGFB, RAB27B, CARD6, SHISA3, GOLGA6C, ITGB5, FASN, SERTM2, CEP295NL, SHCBP1, FOXD4L1, ARMC12, TFE3, WDHD1, YBX1P3, ENDOD1, PDLIM4, PAPSS2, MCCD1P1, KRT8P12, PTGS2, PDE2A, ADRA1B, ABL2, MST1R,
LMO7, LRRN4, FAM218A, RHOC, SCRN1, GALNT5, STYK1, MMP1, AKR1C7P, SLC35E1P1, MAP10, SETP14, FICD, EYA4, FHL2, BBS10, BATF3, MSX2, KIFC3, RPL12P15, ENG, DLG4, KCNN4, PCDHGA3, CLUH,
PARD3, ZNF79, CHMP4BP1, SLC10A5, UBE2C, CGB3, CTHRC1, NKRF, MEIS3P1, TMED7-TICAM2, DSE, CCNA1, B4GALT7, RTL9, ARHGAP10, RNF32, TACSTD2, PTPDC1, DDN, LURAP1L, HGH1, HES7, ZNF282, HEG1, KRT8P36,
IQCH, SLC22A4, LPAR1, REEP4, BCL2L2, SLC29A3, GP1BA, FHL3, ZSCAN20, TAS2R5, CSPG4P10, ZNF41, THAP10, PGAM1P7, BMS1P11, C1DP1, DBIL5P, BLOC1S5-TXNDC5, IL6ST, SLC16A3, PTPRH, FADS2, FAM187B2P, RAB35, KHDRBS3,
CDC45, KRT19P1, CYP1A1, CIC, NANOS3, UNC5B, S100A3, LRRIQ3, SLC45A3, CDK15, EBAG9P1, TRPC1, KCNQ4, CLP1, RPS6KA4, CPLANE2, CDH4, ETV2, CCDC134, MSRB3, BMPER, HOXC9, TEX22, H2AC9P, MYPOP,
CH25H, CDR2, MAPK7, SNRPEP9, CYSRT1, FIZ1, P4HA3, FAM187A, NDRG1, TBC1D3K, SNX33, PCNPP3, CCNB3, GMNC, ARHGAP18, AJUBA, TBCEL, FAM24B, SMURF2, FBXO10, SPATA9, CDCA2, SPATA20, WDR44, PLBD2,
ACER2, PTGFR, HNRNPUL2-BSCL2, GPRC5A, HTATSF1P2, NCR3LG1, RNF25, IL6, GARS1, SLC7A5, OR52B5P, ATOSB, SLC35B2, EPHA2, TSSK5P, EDN1, NOC2LP1, ADAMTSL1, IGFBP1, RPL38P3, BMP4, TOMM34, IL15RA, ERCC6L, NLE1,
ZNF106, PRR16, HOMER3, SLC25A52, SAPCD2, CTIF, GOLGA8F, DPRXP1, SNX8, LATS2, FIBCD1, AURKAP1, ACOX2, MOGS, SLC35F2, BLID, CFH, MRPL35P3, MELTF, RELN, ITPR3, NGF, POLR1E, LRRC23, RPS29P22,
NBL1, TMEM158, LMNB2, KRT32, EHD1, SUMO2P17, RAB11FIP5, TLE1P1, ARHGAP22, ADAMTS14, SERPINE3, UPF1, MICAL2, LAMC2, RING1, TMPOP1, ZC3HAV1L, FAM47E-STBD1, TMEM132A, IGFBP4, H2AX, SLC9A5, FANCG, KLF5, NUTM2HP,
ATP6V1G1P6, CATSPERQ, EFNA4, KCND1, CARD10, BEND3P3, WNK4, FBXW10B, GTF2IP23, H2BP2, TMEM201, DTX2P1, AXL, WT1, RAB38, ADAMTS7, HYOU1, ANKRD18EP, CABLES1, ZXDB, LRRC37A17P, ZFP69, DNMBP, ZNF324, ZBTB6,
ASAH2, CHTF8, TIMP2, ARHGEF28, CFAP58, KBTBD8, TMCO4, TRAIP, ANKS6, GOLGA2P10, PCDHGA12, S100A13, PHKA1P1, SEMA3C, NLRP3P1, IQCJ-SCHIP1, ACTN1, ARHGAP31, ZNF833P, RUSC2, NHERF2, PLEC, FAM86FP, LYARP1, SLCO1B7,
BMS1P3, UTP3, PAPPA, CEMIP, PKMP1, PCNPP1, OLFM5P, NAP1L5, GANAB, TRPV2, SFN, SEC16A, MTND4P9, RAB40A, TMEM255B, MGARP, SEC14L2, CACNB1, DUSP14, PTPN23, ARSJ, PGAM5P1, RHBDL1, TRIM62, ENPP7P4,
DPY19L2P5, ATP5MC1P4, CBR3, ENO1P4, HYI, CDKN2C, PRRX1, ADAMTS6, TYRO3P, TIMP1, A4GNT, OR2C3, MPV17L2, BCL2L2-PABPN1, ATXN7L3, HOXC5, FAM229A, MYADM, CHPF2, SPR, XXYLT1, PDLIM1, RFPL4AL1, HCG4B, C1QL4,
MAP3K7CL, ZNF491, FSTL3, DUSP8P5, ADGRF4, CDC42EP2, RAB4B-EGLN2, INTS5, KRT8P18, SLC52A2, XPOTP1, BYSL, LIMA1, LCN1, H2BP1, EVC, FEN1, CBY2, PLEKHG4, FNDC8, PLEKHN1, LTBP1, SLC12A4, KREMEN2, HRAS,
WDR25, ANKRD34A, SEC61A1, CA9, WFDC13, ASNSP1, PSAT1P1, SNX18P7, GLI2, TGFB1I1, SETD9, SCOCP1, SEMA3A, PRR12, SLFNL1, PSG4, HUS1B, TNXB, ESM1, FAM133A, PFN4, PKN3, YAP1P1, HMGN1P3, ZNF697,
ARHGAP39, DYRK3, AADACP1, SMURF2P1, GGN, CCN4, ADAMTS7P3, ZCCHC18, FAM53A, PRB2, ARPC4-TTLL3, ITPRID2, SEL1L3, ANKRD52, RPTOR, ACTBP7, TXNRD3, ARHGAP29, SLC7A11, PARVA, CGB7, PHC1P1, TNRC18P3, GAR1, HDX,
RXRB, MTFR2, GPC1, H3P4, TRAM2, ZSWIM4, RMI2, CYP2F2P, SLC4A2, PHKA1, STARD13, SENP3, CTXN1, SLC26A1, ZPLD1, ADCY6, CREB3L1, SLC66A1LP, ALDH1A3, RIMBP3, HMGA1P2, DRD5P1, CHPF, SMYD5, RTL5,
PPIAP16, TMED1, ASPHD1, CSF3, GJD3, WWC2, CITED1, LRRC37A15P, HS3ST3A1, TIGD7, ZNF805, SPDL1, PCBP2P1, ZNF521, CD163L1, SLC39A7, CFL1P2, ELF4, FURIN, FBN1, SUGT1P1, JAG1, SLC10A3, RRP9, TNFSF18,
CHSY3, AOX1, SGIP1, SNX19P3, CCDC102A, MOCS1, SRPX2, PTBP1P, KRT86, TAF5L, TNFRSF10B, NFATC2, ATP13A2, SEC14L1P1, HMGA1, FLG, GOLGA6L10, LMNA, CFAP119, TM4SF1, ZNF653, SLC35C1, VN1R108P, HAUS6P3, FOXS1,
ASAP2, NCOA3, DUSP4, CCDC89, CICP22, CSPG4P13, MSLN, EPOR, RAB32, HOXC8, DAB2, PHF19, DNM1P51, RCOR1, TUBB2BP1, GABRR2, TRAPPC10, CTTNBP2NL, VPS37C, FAM167A, LHX3, IL1RAPL1, HOXB9, GSK3A, KCNQ5,
SLC41A1, KRT81, RPS3P2, GOLGA6L3P, REP15, CAV1, IL11, SACK1D, POLR2KP1, ST3GAL3, UAP1, DHX40P1, FOXO3B, PAICSP1, PPP1R18, FN1, PCDHGA2, MMP14, DAB2IP, NUAK1, MTCO2P16, KRT33B, TRIM32, UBE2E1, SETP20,
AEN, ZSCAN9, MAPK11, HIRA, INPP5A, PALM2AKAP2, HNRNPKP4, ABHD4, TBC1D25, ZNF142, TMEM171, ZFP69B, TAS1R3, PXDN, CIMAP1C, MPP3, SNAPC4, SPRED3, FHOD3, LGALS1, PIP5K1A, VEGFA, ARL13A, HOXC6, APCDD1L,
FZD7, DRP2, ZNF749, ZNF792, SERPINA9, TNFRSF10A, OXTR, GPR75, RAG1, FAM171A2, TPD52L2, FRMD6, OR52I1, NEMP2, SLC25A15, ASB1, INHBA, NOP9, UBE2CP2, MGAT2, RRS1, POM121B, TLN1, GAS2L1, RHBDF1,
PRICKLE1, B3GLCT, NT5E, ALG1L6P, PRSS12, GPR135, POFUT2, E2F7, RAB41, MAFG, LAMB2, ALOXE3, TMEM217, GADD45A, SP6, BTN2A2, ATP6V0CP3, DEXI, ZKSCAN4, MSTO2P, ACTG1P3, HMGA1P8, DAGLA, OR5BA1P, SLC35G6,
PHB1P9, APLN, ARMCX2, NECTIN2, SERPINB8, SLC25A22, VIM, IL1B, PCDHGB7, LTBP4, FGF5, SPRY4, TPX2, PRKXP1, EFNB2, FLNB, PCOLCE, MAGEA12, S100A2, NOMO1, TNFRSF10D, UBE2M, PRAF2, KCNS3, SLC22A3,
VIP, PRTFDC1, ATAD3A, TTC27, POFUT1, RAD18, SLC22A14, LOX, OR7E38P, AGGF1P1, TOR1B, AADAT, PRDM12, ZNF598, TEAD4, PRR7, RPL39P5, DAPK3, VSTM5, SHANK3, SCRIB, COX7B2, KIRREL1, CCDC17, TANC2,
ZBTB42, FOXD4L3, BZW1P2, NR2F2, FAM86JP, HNRNPLP1, MFSD2B, OXSR1, TK1, OR2S2, PCDH10, SNRPGP2, A4GALT, HCN2, BET1L, TMEM198, PI4K2A, MMP3, CSF2, GPAT2, AFAP1L1, ADAM9, IGFBP7, ADAMTSL5, SPIN2B,
SPATA18, RNF112, ARHGAP23, ZNF502, DHX34, PEX10, MBLAC2, LAMB1, GPR75-ASB3, ELFN2, NPAS2, BMS1P8, CLIP4, TMEM51, ZBTB12, ERF, KLHL4, NR3C2, PROS1, IFNWP19, YBX1P1, XAGE1B, CAMTA2, MRPL9P1, NPM3,
PLSCR4, STC2, MFSD2A, GNRH1, NEK6, PFKP, KRT34, CCNJL, MET, NAT1, LBX2, FLNA, MICB, LDOC1, HNRNPA3P9, PPFIBP1, NOC2LP2, FAM86C1P, ZNF865, METTL27, AZIN2, OR2L1P, CTNS, TGFBR2, PDCD1LG2,
CUL7, DUSP7, TUBB8P2, TMEM240, PEX12, SLC4A11, HAS2, DPY19L1, PKP3, MEN1, LRRC71, CAVIN1
